# decreased Cajal-Retzius cell number

Organism: Mus musculus
Source: Mouse Genome Informatics, Mammalian Phenotype annotations of single-gene genotypes

reduced number of the distinct population of large, bipolar cells, distributed in a continuous band along the marginal zone of the cortex extending to the molecular layer of the dentate gyrus

Genes whose perturbation gives this phenotype (5):
- Dmrta2 (doublesex and mab-3 related transcription factor like family A2): Dmrta2<tm1Ejbd>/Dmrta2<tm1Ejbd> PMID:22923088
- Kit (Kit proto-oncogene receptor tyrosine kinase): Kit<W-bd>/Kit<W-bd> PMID:9438424
- Neurog2 (neurogenin 2): Neurog2<tm2Fgu>/Neurog2<tm2Fgu> PMID:18579678
- Psen1 (presenilin 1): Psen1<tm1Bdes>/Psen1<tm1Bdes> PMID:10421573
- Trp73 (transformation related protein 73): Trp73<tm1(cre)Agof>/Trp73<tm1(cre)Agof> PMID:19805388

Further genes annotated to more specific terms (1):
Prx

Identifier: MP:0008031
Synonyms: decreased number of Cajal-Retzius cells; reduced Cajal-Retzius cell number; reduced number of Cajal-Retzius cells
Parent terms: is a abnormal Cajal-Retzius cell morphology; is a decreased neuron number
Child terms with annotated genes: absent Cajal-Retzius cell (2)
